# Hemifacial spasm

Organism: Homo sapiens
Source: Human Phenotype Ontology gene annotations

Intermittent clonic or tonic contraction of muscles supplied by facial nerve. Muscles are relaxed in between contractions.

Genes with this phenotype in their diseases (12):
- AKT1 (AKT serine/threonine kinase 1): Meningioma (ORPHA:2495, very rare)
- BAP1 (BRCA1 associated deubiquitinase 1): Meningioma (ORPHA:2495, very rare)
- INPP5E (inositol polyphosphate-5-phosphatase E): Joubert syndrome 1 (OMIM:213300)
- NF2 (NF2, moesin-ezrin-radixin like (MERLIN) tumor suppressor): Meningioma (ORPHA:2495, very rare)
- PDGFB (platelet derived growth factor subunit B): Meningioma (ORPHA:2495, very rare)
- PIK3CA (phosphatidylinositol-4,5-bisphosphate 3-kinase catalytic subunit alpha): Meningioma (ORPHA:2495, very rare)
- SMARCB1 (SWI/SNF related BAF chromatin remodeling complex subunit B1): Meningioma (ORPHA:2495, very rare)
- SMARCE1 (SWI/SNF related BAF chromatin remodeling complex subunit E1): Meningioma (ORPHA:2495, very rare)
- SMO (smoothened, frizzled class receptor): Meningioma (ORPHA:2495, very rare)
- SUFU (SUFU negative regulator of hedgehog signaling): Meningioma (ORPHA:2495, very rare)
- TERT (telomerase reverse transcriptase): Meningioma (ORPHA:2495, very rare)
- TRAF7 (TNF receptor associated factor 7): Meningioma (ORPHA:2495, very rare)

Identifier: HP:0010828
Synonyms: Spasms on one side of the face
Parent terms: is a Myoclonic spasms
